negative regulation of lymphocyte migration
Homo sapiens, Harmonizome dataset GO Biological Process Annotations 2025

Any process that stops, prevents or reduces the frequency, rate or extent of lymphocyte migration. (Gene Ontology, GO_2000402)

Link: http://amigo.geneontology.org/amigo/term/GO:2000402
Set type: biological process
Association: gene-biological process associations from curated gene annotations
Measurement: association by literature curation

Genes (12):
ADTRP, AKT1, APOD, CD200, CD200R1, CD69, GCSAM, LRCH1, MIA3, PADI2, RIPOR2, WASL
